Organism: Schizosaccharomyces pombe
Source: Gene Ontology annotations
Aspect: cellular component
Evidence codes: IBA biological aspect of ancestor; IEA electronic annotation; ISO sequence orthology

Genes annotated directly (1):
- gem1: part of, ISO

Genes annotated directly: part of, IEA; IBA (4):
mdm10, mdm12, mdm34, mmm1

GO term: ERMES complex
A protein complex that links the endoplasmic reticulum with mitochondria and may have a role in promoting exchange of calcium and phospholipids between the two organelles.
Identifier: GO:0032865
Synonyms: ER-mitochondria encounter structure; Mdm10/Mdm12/Mmm1 complex; mitochore; MMM1 complex
Parent terms: is a outer mitochondrial membrane protein complex; is a endoplasmic reticulum protein-containing complex; part of mitochondria-associated endoplasmic reticulum membrane contact site
